# metabolic dysfunction-associated steatotic liver disease

Organism: Caenorhabditis elegans
Source: Alliance of Genome Resources disease annotations
Evidence codes: IEA electronic annotation

A steatotic liver disease characterized by at least one of five specified cardiometabolic risk factors and no other discernible cause with normal to no alcohol use. The five cardiometabolic risk factors are: (1) higher than normal body mass index or waist circumference; (2) higher than normal serum glucose or glycated hemoglobin level, or type 2 diabetes; (3) higher than normal blood pressure or hypertensive treatment; (4) higher than normal plasma triglycerides or lipid lowering treatment; and (5) lower than normal plasma high-density lipoprotein cholesterol.

Associated genes (160):
- skn-1 (BZIP domain-containing protein;Protein skinhead-1): implicated via orthology, IEA based on Nfe2l2 (Rno)
- paf-2: marker via orthology, IEA based on PLA2G7 (Hsa)
- mthf-1: implicated via orthology, IEA based on MTHFR (Hsa)
- cyp-33C5: marker via orthology, IEA based on Cyp2e1 (Rno)
- pgp-6: marker via orthology, IEA based on Abcb1b (Rno)
- rpn-8: implicated via orthology, IEA based on Rpn8 (Dme)
- acs-20: implicated via orthology, IEA based on Fatp2 (Dme)
- cyp-34A8: marker via orthology, IEA based on Cyp2e1 (Rno)
- poml-4: marker via orthology, IEA based on Pon2 (Rno)
- C53D5.5: marker via orthology, IEA based on GGT1 (Hsa)
- atg-7: marker via orthology, IEA based on Atg7 (Rno)
- poml-2 (Arylesterase): marker via orthology, IEA based on Pon2 (Rno)
- C02G6.2: marker via orthology, IEA based on Ide (Rno)
- cyp-35B2: marker via orthology, IEA based on Cyp2e1 (Rno)
- phyh-1: marker via orthology, IEA based on Phyh (Rno)
- aco-1 (Cytoplasmic aconitate hydratase): implicated via orthology, IEA based on Aco1 (Rno)
- act-1: implicated via orthology, IEA based on Actb (Rno)
- T28F3.5: marker via orthology, IEA based on Acaca (Rno), Acacb (Rno)
- srp-2: marker via orthology, IEA based on SERPINE1 (Hsa)
- cyp-34A9: marker via orthology, IEA based on Cyp2e1 (Rno)
- daf-12: marker via orthology, IEA based on VDR (Hsa)
- cyp-33C4: marker via orthology, IEA based on Cyp2e1 (Rno)
- xbp-1: marker via orthology, IEA based on Xbp1 (Rno)
- pgp-14: marker via orthology, IEA based on Abcb1b (Rno)
- cyp-34A7: marker via orthology, IEA based on Cyp2e1 (Rno)
- dgat-2: implicated via orthology, IEA based on DGAT2 (Hsa)
- cyp-33C1: marker via orthology, IEA based on Cyp2e1 (Rno)
- act-2: implicated via orthology, IEA based on Actb (Rno)
- cyp-35A3: marker via orthology, IEA based on Cyp2e1 (Rno)
- akt-2: marker via orthology, IEA based on Akt1 (Rno) | implicated via orthology, IEA based on AKT1 (Hsa)
- chup-1: implicated via orthology, IEA based on Sidt2 (Mmu)
- nhr-188: marker via orthology, IEA based on Nr1h4 (Rno)
- Y7A9A.1: marker via orthology, IEA based on GGT1 (Hsa)
- mrp-7: implicated via orthology, IEA based on ABCC2 (Hsa)
- pgp-7: marker via orthology, IEA based on Abcb1b (Rno)
- acdh-7: marker via orthology, IEA based on Acadm (Rno)
- fasn-1: marker via orthology, IEA based on Fasn (Rno)
- tol-1: marker via orthology, IEA based on Tlr4 (Rno)
- atgl-1: implicated via orthology, IEA based on PNPLA3 (Hsa); IEA based on PNPLA3 (Hsa), Pnpla3 (Mmu)
- pod-2: marker via orthology, IEA based on Acaca (Rno), Acacb (Rno)
- ech-1.2: marker via orthology, IEA based on Hadha (Rno)
- cyp-34A2: marker via orthology, IEA based on Cyp2e1 (Rno)
- C32F10.8: marker via orthology, IEA based on GPT (Hsa); IEA based on GPT (Hsa), GPT2 (Hsa)
- cyp-35B3: marker via orthology, IEA based on Cyp2e1 (Rno)
- cyp-33C12: marker via orthology, IEA based on Cyp2e1 (Rno)
- ubr-1: implicated via orthology, IEA based on Ubr1 (Dme)
- sir-2.4: marker via orthology, IEA based on Sirt6 (Rno)
- daf-9: marker via orthology, IEA based on Cyp2e1 (Rno)
- Y70C5C.1: marker via orthology, IEA based on Ide (Rno)
- srp-8 (Serpin domain-containing protein): marker via orthology, IEA based on SERPINE1 (Hsa)
- mml-1: marker via orthology, IEA based on Mlxipl (Rno)
- mes-2: marker via orthology, IEA based on Ezh2 (Rno)
- cyp-23A1: marker via orthology, IEA based on Cyp2e1 (Rno)
- ahcy-1: implicated via orthology, IEA based on ahcy (Dre)
- daf-16: implicated via orthology, IEA based on Foxo1 (Rno)
- T03D8.6: marker via orthology, IEA based on GGT1 (Hsa)
- paf-1: marker via orthology, IEA based on PLA2G7 (Hsa)
- C08A9.3: implicated via orthology, IEA based on Sidt2 (Mmu)
- cyp-35A2: marker via orthology, IEA based on Cyp2e1 (Rno)
- F23F12.3: marker via orthology, IEA based on Slc22a4 (Rno)
- K07B1.4: marker via orthology, IEA based on Dgat2 (Rno)
- H14N18.4: marker via orthology, IEA based on GGT1 (Hsa)
- F32H2.6: marker via orthology, IEA based on Fasn (Rno)
- bec-1: marker via orthology, IEA based on Becn1 (Rno)
- atp-1: implicated via orthology, IEA based on Atp5f1a (Rno)
- pgp-5: marker via orthology, IEA based on Abcb1b (Rno)
- cyp-33C8: marker via orthology, IEA based on Cyp2e1 (Rno)
- F44E7.4 (Insulin-degrading enzyme): marker via orthology, IEA based on Ide (Rno)
- oct-2: marker via orthology, IEA based on Slc22a4 (Rno), Slc22a5 (Rno)
- cyp-36A1: marker via orthology, IEA based on Cyp2e1 (Rno)
- fzo-1: marker via orthology, IEA based on Mfn2 (Rno)
- dsc-4: implicated via orthology, IEA based on MTTP (Hsa)
- abch-1: marker via orthology, IEA based on Abcg5 (Rno)
- mrp-1: implicated via orthology, IEA based on ABCC2 (Hsa) | marker via orthology, IEA based on Abcc3 (Rno)
- mrp-2: implicated via orthology, IEA based on ABCC2 (Hsa) | marker via orthology, IEA based on Abcc3 (Rno)
- oct-1 (Organic cation transporter 1): marker via orthology, IEA based on Slc22a4 (Rno), Slc22a5 (Rno)
- ubc-1: implicated via orthology, IEA based on Ubc6 (Dme)
- nhr-189 (Nuclear Hormone Receptor family): marker via orthology, IEA based on Nr1h4 (Rno)
- cyp-33C7: marker via orthology, IEA based on Cyp2e1 (Rno)
- cyp-35C1: marker via orthology, IEA based on Cyp2e1 (Rno)
- fat-6: marker via orthology, IEA based on Scd (Rno)
- cyp-33C2: marker via orthology, IEA based on Cyp2e1 (Rno)
- pgp-3: marker via orthology, IEA based on Abcb1b (Rno)
- ser-1: marker via orthology, IEA based on HTR2A (Hsa), HTR2B (Hsa)
- cyp-34A10: marker via orthology, IEA based on Cyp2e1 (Rno)
- sod-2: implicated via orthology, IEA based on SOD2 (Hsa)
- daf-2: implicated via orthology, IEA based on Insr (Rno) | marker via orthology, IEA based on Insr (Rno); IEA based on Igf1r (Rno)
- cyp-14A4: marker via orthology, IEA based on Cyp2e1 (Rno)
- ech-1.1 (Trifunctional enzyme subunit alpha, mitochondrial): marker via orthology, IEA based on Hadha (Rno)
- hmgr-1: marker via orthology, IEA based on Hmgcr (Rno)
- gsr-1: marker via orthology, IEA based on Gsr (Rno)
- gspd-1: marker via orthology, IEA based on G6pd (Rno)
- poml-3: marker via orthology, IEA based on Pon2 (Rno)
- paqr-2: implicated via orthology, IEA based on ADIPOR2 (Hsa) | marker via orthology, IEA based on ADIPOR2 (Hsa); IEA based on Adipor2 (Rno)
- vem-1 (Protein vem-1): implicated via orthology, IEA based on Pgrmc1 (Mmu)
- alh-3: implicated via orthology, IEA based on Aldh1l2 (Mmu)
- fat-5: marker via orthology, IEA based on Scd (Rno)
- C28F5.4: marker via orthology, IEA based on Ide (Rno)
- pgp-9: marker via orthology, IEA based on Abcb1b (Rno)
- akt-1: marker via orthology, IEA based on Akt1 (Rno) | implicated via orthology, IEA based on AKT1 (Hsa)
- cyp-35A1: marker via orthology, IEA based on Cyp2e1 (Rno)
- paqr-1: implicated via orthology, IEA based on ADIPOR2 (Hsa) | marker via orthology, IEA based on Adipor2 (Rno); IEA based on ADIPOR2 (Hsa)
- pgp-12: marker via orthology, IEA based on Abcb1b (Rno)
- nhr-159: marker via orthology, IEA based on Nr1h4 (Rno)
- T22F7.1: marker via orthology, IEA based on Slc22a5 (Rno)
- cyp-33C11: marker via orthology, IEA based on Cyp2e1 (Rno)
- ZK550.6: marker via orthology, IEA based on Phyh (Rno)
- alh-1: implicated via orthology, IEA based on ALDH2 (Hsa)
- abcx-1: marker via orthology, IEA based on Abcg8 (Rno)
- pyk-1: marker via orthology, IEA based on Pklr (Rno)
- pgp-8: marker via orthology, IEA based on Abcb1b (Rno)
- gstk-2: marker via orthology, IEA based on Gstk1 (Rno)
- sta-1: implicated via orthology, IEA based on Stat3 (Rno)
- cyp-34A6: marker via orthology, IEA based on Cyp2e1 (Rno)
- cyp-33C9: marker via orthology, IEA based on Cyp2e1 (Rno)
- sknr-1: implicated via orthology, IEA based on Nfe2l2 (Rno)
- F23F12.13: marker via orthology, IEA based on Slc22a4 (Rno)
- jnk-1: marker via orthology, IEA based on Mapk8 (Rno)
- pgp-2: marker via orthology, IEA based on Abcb1b (Rno)
- sbp-1 (Processed sterol regulatory element binding protein sbp-1): marker via orthology, IEA based on Srebf1 (Rno) | implicated via orthology, IEA based on SREBF1 (Hsa)
- cyp-35B1: marker via orthology, IEA based on Cyp2e1 (Rno)
- cyp-33E2: marker via orthology, IEA based on Cyp2e1 (Rno)
- cyp-34A1: marker via orthology, IEA based on Cyp2e1 (Rno)
- nhr-48: marker via orthology, IEA based on VDR (Hsa)
- dgtr-1 (Acyltransferase): implicated via orthology, IEA based on DGAT2 (Hsa) | marker via orthology, IEA based on Dgat2 (Rno)
- sod-3: implicated via orthology, IEA based on SOD2 (Hsa)
- cyp-33A1: marker via orthology, IEA based on Cyp2e1 (Rno)
- Y53G8B.2: implicated via orthology, IEA based on DGAT2 (Hsa) | marker via orthology, IEA based on Dgat2 (Rno)
- nhr-253: marker via orthology, IEA based on Nr1h4 (Rno)
- fat-7: marker via orthology, IEA based on Scd (Rno)
- cah-6: marker via orthology, IEA based on Ca3 (Rno)
- acl-6: marker via orthology, IEA based on Gpam (Rno)
- act-4: implicated via orthology, IEA based on Actb (Rno)
- acdh-12: marker via orthology, IEA based on Acadvl (Rno)
- cyp-33E1 (CYtochrome P450 family): marker via orthology, IEA based on Cyp2e1 (Rno)
- alh-2: implicated via orthology, IEA based on ALDH2 (Hsa)
- sir-2.3: marker via orthology, IEA based on Sirt4 (Rno)
- cyp-33C6: marker via orthology, IEA based on Cyp2e1 (Rno)
- gstk-1 (Glutathione S-transferase kappa 1): marker via orthology, IEA based on Gstk1 (Rno)
- acs-22: implicated via orthology, IEA based on Fatp2 (Dme)
- cyp-14A1: marker via orthology, IEA based on Cyp2e1 (Rno)
- cyp-33C3: marker via orthology, IEA based on Cyp2e1 (Rno)
- sir-2.1: marker via orthology, IEA based on Sirt1 (Rno); IEA based on SIRT1 (Hsa)
- pgp-4: marker via orthology, IEA based on Abcb1b (Rno)
- cyp-34A5: marker via orthology, IEA based on Cyp2e1 (Rno)
- cyp-14A5: marker via orthology, IEA based on Cyp2e1 (Rno)
- cyp-35A4: marker via orthology, IEA based on Cyp2e1 (Rno)
- cyp-35A5: marker via orthology, IEA based on Cyp2e1 (Rno)
- fce-1: implicated via orthology, IEA based on STE24 (Sce)
- pgp-1: marker via orthology, IEA based on Abcb1b (Rno)
- mlcd-1: marker via orthology, IEA based on Mlycd (Rno)
- sir-2.2: marker via orthology, IEA based on Sirt4 (Rno)
- dach-1 (CYtochrome P450 family): marker via orthology, IEA based on Cyp2e1 (Rno)
- acdh-10: marker via orthology, IEA based on Acadm (Rno)
- cyp-35D1: marker via orthology, IEA based on Cyp2e1 (Rno)
- mec-6: marker via orthology, IEA based on Pon2 (Rno)
- cyp-33B1: marker via orthology, IEA based on Cyp2e1 (Rno)
- cyp-14A2: marker via orthology, IEA based on Cyp2e1 (Rno)
- acdh-8: marker via orthology, IEA based on Acadm (Rno)
- gop-3: implicated via orthology, IEA based on SAMM50 (Hsa)

Further genes annotated to more specific terms (30):
atg-5 C05C9.1 C06E8.5 cht-1 cpt-1 cri-2 cyp-44A1 dct-1 exc-14 F01G10.10 F59F5.3 hrdl-1 hsp-3 hsp-4 lgg-3 mua-6 nhr-166 nhr-221 octr-1 pck-1 pck-2 pdr-1 pink-1 sma-4 sod-1
sod-5 sphk-1 T19C3.5 unc-51 W03F9.4

Identifier: DOID:0080208
Synonyms: MAFLD; MASLD; metabolic-associated fatty liver disease; metabolic dysfunction-associated fatty liver disease; metabolic dysfunction-related steatotic liver disease; NAFL
Parent terms: is a steatotic liver disease
Child terms with annotated genes: metabolic dysfunction-associated steatohepatitis (50)
